# NR1I2

Organism: Homo sapiens
Source: Harmonizome dataset JASPAR Predicted Human Transcription Factor Targets 2025
Set type: transcription factor
Association: target gene-transcription factor associations predicted using known transcription factor binding site motifs
Measurement: association by computational motif search

nuclear receptor subfamily 1, group I, member 2. This gene product belongs to the nuclear receptor superfamily, members of which are transcription factors characterized by a ligand-binding domain and a DNA-binding domain. The encoded protein is a transcriptional regulator of the cytochrome P450 gene CYP3A4, binding to the response element of the CYP3A4 promoter as a heterodimer with the 9-cis retinoic acid receptor RXR. It is activated by a range of compounds that induce CYP3A4, including dexamethasone and rifampicin. Several alternatively spliced transcripts encoding different isoforms, some of which use non-AUG (CUG) translation initiation codon, have been described for this gene. Additional transcript variants exist, however, they have not been fully characterized. [provided by RefSeq, Jul 2008] (NCBI Entrez Gene Database, 8856)

Genes (2500):
USP9Y, H3C7, SLC39A13-AS1, CASP7, PRR20E, H4C15, H2AC11, PPP2R3B, PMF1-BGLAP, KLC3, GPT2, ISY1-RAB43, TSSK6, PIN4, METAP1, H2AP, FMO4, TRIM26, LEPROT, DEFB136, CYP8B1, MCCC1, WAPL, ACTN1, EIF4A3,
MAP2K6, DNAAF3, CDH15, EPPK1, RPLP0, DDTL, MRPL13, IL3RA, HPS3, MUSK, CLDN11, HMOX1, CAVIN2, OR56A1, ZNF749, PRICKLE1, PTP4A1, NXNL2, CTSE, TOMM6, HLA-DQB2, LGALS9C, BBS5, TMPRSS4, PLA2G15,
SERPINB3, LIM2, SERPINB4, NPL, GRAMD1B, REP15, SLC10A1, PGLYRP3, RNF183, GGA1, TREML1, HMGB2, PCDHB16, IL12RB2, PAGE4, TNFSF12-TNFSF13, EPX, COMMD10, KIR3DL3, RBM33-DT, MYL6B, RBMXL1, KYAT3, SLC17A4, GJB7,
TOMM22, ZNF513, BSDC1, LGALS12, GPBAR1, PDILT, PRRC1, FAM47C, PROC, DHX16, NUDT13, RPGRIP1, GPX2, ARFGAP1, DDI2, SLC19A1, CACHD1, HINT2, AKR1B10, KRTCAP2, TRIM46, CRYBB3, MYADM, ELMO1, RAB33B,
FGD5, ALG9, KRT79, SLC13A1, PHLDA3, IGSF11, TEX55, RNF185, ZNF732, SF1, RBL2, ATPAF1, PCDHB6, CXCL5, TNFRSF12A, CABLES2, RGPD5, UBALD1, APOL2, PCP4L1, TFAM, ATP5ME, GEMIN8, PRKACG, UGT1A6,
SLC35F6, CENPA, CACYBP, KLK6, AMPD2, NLRP14, LYG1, ISM2, NOL4L, STS, ADAM8, SERPINA9, TEX38, LIPT1, TSGA10, NBPF4, GMNN, RBP1, ZNF114, CYREN, CORIN, ESR2, GIGYF1, SIRAL2, MVD,
DCAF12, MIX23, PDGFRL, GRM7, NDUFA13, METTL23, TMEM14A, LRRTM3, PXDNL, PLCXD1, NIM1K, PHF23, ITGBL1, GRK7, DCAF10, MTHFD1, RANBP3L, SLC4A7, EIF4EBP3, TEX50, OVOL1, GCNT2, TMEM186, RNF151, SLC16A13,
CRY1, MALSU1, CLEC16A, TUFM, ASB5, LZTS1, TDRD1, PCDHGB4, HSP90B1, LENG8, SRSF1, EVL, MIOS, IL9R, IKBKG, GCN1, MYOCOS, FUCA1, UBL5, FBXL12, MEGF8, HRCT1, FRS3, ZNF140, ZNF880,
FHIP2A, OR7G1, URAD, CSTB, CSF2RA, PIK3R2, TMEM248, TNFRSF10D, TRPC3, PRAG1, LRTOMT, LRRC51, RPS6KA6, BACE2, SMIM19, SLC52A3, PAK1IP1, DIDO1, RASSF10, CLDN14, TELO2, TPD52L3, GJD3, NR1H2, COLEC12,
GALNT15, ABCC6, CDC42BPB, UGT1A4, GOLGA8B, PLEKHG7, ZNF80, OR6T1, SGPP2, NDEL1, ZNF300, PNLDC1, PARM1, CYP3A7-CYP3A51P, COX5B, SBF2, NKAIN4, CFHR4, BOLA2B, CHST11, COLEC11, ISLR, ALPP, SERPINA4, SERPINA5,
NSUN7, SEC63, ACTL7B, TET2, UBE2Q1, MYOZ1, SAP30BP, RECQL5, NBPF10, LIPT2-AS1, TNFAIP1, IFT20, FAT1, MAB21L4, ASB8, TRIM25, KLHL15, HPCAL1, H4C7, SLC6A4, FAM47B, ACP3, SAA2, GPR152, FCHO1,
CHKA, ITGB4, TMEM33, TAFA5, PDLIM2, PCDHGC4, FARSA, ALKBH6, PTPRA, SOAT2, UBE2B, CORO1C, KLHL34, OR1M1, KATNIP, PRSS3, SBDS, DNA2, SLURP1, RANBP1, FAM174B, TMSB15C, AK1, SKA1, CFAP65,
TGM2, FKBP8, ANKRD36C, TMEM45B, MRLN, TCEAL1, IFIT1B, RDH11, RILPL1, SFRP1, OR6Q1, NADSYN1, DHCR7, SNAPC4, PLRG1, OR51B6, DEFB130A, DEFB130B, ABCF3, PABPC1L2A, TP53I3, STON1, DUSP14, PLAAT3, SCEL,
FKBP10, P3H4, VASP, PRRG4, RNF128, RCVRN, SLC38A1, CPLANE2, HELZ, PTPN18, RNASE8, CLSTN1, SH3GL3, CCL2, CA5A, TMTC4, KPTN, ATP5MGL, NUDT17, AK8, MMP24, STX17, RRS1, TTC12, GTF3C1,
TMX1, UXT, ERLIN1, CNDP1, NAGPA, FAM120AOS, BOP1, PDLIM5, FGFRL1, QRSL1, RTN4IP1, ARHGAP9, SMAD3, TOMM5, PARP2, CFHR2, ACO1, NDN, ZNF3, RPL36A-HNRNPH2, BTK, RPL36A, XG, UBE2D2, PDYN,
SPCS3, ETFB, HRNR, CIMIP2B, FNDC8, KISS1R, SERTAD1, DMXL1, ALDH1A3, PDXDC1, TMT1B, PPP1R17, KRT25, ZPR1, ABCA1, KRTAP11-1, PLA2G2F, ZP4, COLGALT1, SQLE, MYL5, ICMT, IPO5, TPK1, CD99,
NICN1, KCNJ2, VSIR, ANKK1, CD59, DUSP3, LCN10, ARHGAP18, CPA4, CASP14, PTK6, SC5D, CCN2, FAM170B, ZSWIM4, CXCR5, CYP27A1, SAMD10, DRAM1, PSMD1, NHLRC1, SLC16A4, TEX13B, ERGIC2, OR2F1,
ZNF214, MPZ, KTN1, STON1-GTF2A1L, ZNF185, SUN5, BTRC, SSNA1, TMEM98, PLIN4, C1QTNF1, GUK1, RAP1GAP2, HCRTR1, ACTR3C, MAMSTR, NDUFC2, EEF1B2, NDUFS1, DEFB1, MUCL1, CALML5, ARHGDIB, ADRM1, TRMU,
TMEM147, SYPL1, RMI2, ACOD1, MAP7D2, ALG1, MMRN1, GSTM4, APBB2, TMEM86B, H2BC15, WFDC1, CYP2A6, PEMT, TMEM101, VWDE, BPIFB6, SLC52A2, KDELR2, ATP2C1, USP54, CCDC74B, KIR3DL2, TRIM6-TRIM34, ZNF587B,
APEX2, AK4, DAB2IP, MAGEB2, PHF8, ANP32D, P2RY8, PDE4C, DNAAF2, FUCA2, COX6B1, OARD1, OR6B2, KCNN4, POTEJ, MTBP, FBXO21, SPHK1, CP, PPM1D, SPRTN, EFR3A, CHTF18, CCNI, DIS3,
PIBF1, RTTN, TNFSF13, BUB1B-PAK6, SPATA21, SPATA2L, CCDC51, DCLRE1B, YME1L1, MISP, AMELY, APOC3, TRPV1, IL38, PRKCSH, PAQR5, DGKA, SPMAP2L, ISL1, ZNF267, OR51G2, SIRT5, ITGB2, PRPH2, NANOS1,
COL7A1, CCDC9, TEDDM1, TRAPPC2, TOM1, CLPSL1, IAH1, RBM4B, SLMAP, MRPL36, SLC30A5, HEPACAM, PHGDH, UGT1A1, AP1S3, FAM240C, CSTF2T, SCUBE2, IGLON5, PSMB5, OR10J4, NPIPA2, ARID3A, FAM167B, POM121L2,
ARL4C, CNGA3, TM6SF1, GSTT2B, OR1Q1, UST, BTBD16, LRRC8C-DT, PPIH, GPS1, PHYKPL, MS4A1, SCGB2B2, IFT70B, BUB1, FAM135A, AMY1B, ZNF831, CAPNS2, WFIKKN1, MOK, TPX2, PPP2R2A, DEFB119, PDHA1,
HYDIN, S100A8, OR52I2, TRIM31, PEX12, ARHGEF2, TREX1, AKR1C1, NTNG2, CYB5R5, MDH2, CT45A8, RFT1, COG4, DHX8, WHRN, BCL2A1, RABEP2, DIS3L2, GPRC5A, UNC119B, PPP6R3, ARHGAP27, LCE5A, FOLR2,
HNRNPH1, PPARD, ZNF771, RGS5, PLK1, SLC39A10, FLNB, HMBOX1, INTS9, REXO5, KCND2, TCP11X1, DACT1, CCDC174, VSX2, ADPRS, SMARCE1, KRT38, PABPC4L, SLCO1B1, PKNOX2, RELL1, CDR2, EIF1, APOBEC4,
NRXN1, ZNF705D, DPP3, TRAPPC11, RWDD4, IFIT2, TMEM219, PABPC1L, NPIPB6, TSEN2, SEMA5A, COX7A2, PAEP, PCDHGA8, PRKG2, MASP2, ZNF793, KRT37, MS4A6A, YIPF4, OR8B12, DGLUCY, GABRR1, ZSCAN29, HMBS,
CMTM3, EIF4B, SLAIN2, CDH19, TOMT, FFAR2, MICOS13, TNN, TECPR2, CINP, JAML, ARHGAP31, PDZK1IP1, ATP8B4, PROM1, HLA-DOA, DEFB132, IL22RA1, RNASEH1, ATCAY, TGIF2LY, TGIF2LX, HMG20B, ZNF786, WASH8P,
ZC3H18, ZFY, ANKRD35, UBXN6, CNTN5, CTSW, DNAJC5, ZNF512B, VPREB1, ORM1, KCNK5, CRCT1, CFHR3, OR10C1, CEMIP2, DPYD, LLGL2, SIGLEC10, TRAM1L1, CYP2D7, TNFSF12, ARC, SDHAF4, RPS15A, IL10,
SFTA2, CBY1, PLA2G4E, ZNF593, L1TD1, OR6C2, MIEN1, HLCS, GNAT3, PARL, GLRX, COL11A1, PAXIP1, CIPC, OR8J1, DAG1, TF, MPPED1, ARHGAP17, GLRA2, RIPK2, ANKFY1, MSS51, PKN2, FAM237B,
SULT2A1, UGT1A5, TIMM10, EEF1A1, LRRC55, CHLSN, POSTN, UBXN7, OR8K1, OLAH, EFR3B, NKX3-1, KDM6B, OR4K14, NEDD4L, RBM33, SLC35A3, CASP2, PINK1, CADM3, LGI3, ELAC2, AADAC, BAIAP2L1, SYT12,
MRPS31, ZSCAN32, PNMA8C, GHR, CLASP1, MAFF, ICAM4, MLNR, CD55, DNM3, TPST2, MOSMO, MDFIC2, NDRG1, DNAJB7, ZCCHC7, ZNF417, TRIM69, PCDHA6, KIAA1143, ZNF584, CTBP2, EIF5AL1, NLRP7, NFKBIA,
TAOK1, RXFP3, L3MBTL3, FMNL1-AS1, INTU, COMP, TNPO2, EGF, SLC15A5, DDX18, CCDC146, CPA1, PSORS1C2, SYT16, TSBP1, TARP, LLPH, FGF13, CASD1, MEF2C, DCAF4, FST, AKR1C8, MTRF1L, DAND5,
GRID2IP, DOP1A, ZNF526, TMED1, CLEC2D, SPEF2, RFXAP, RAB35, EP400, ZNF165, MCL1, CRCP, PNLIPRP1, NECTIN4, PRL, RNF141, SACK1F, TMEM121B, PLPP5, SPATA19, ZNF577, TMEM39A, POGLUT1, ASB12, SFTPA2,
STT3B, EMP2, ZNF563, MRPS11, MRPL46, TEX26, PSMC6, FHAD1, RSAD1, TAS2R42, SLC27A2, RPL31, RNF26, PIK3R1, EXOSC3, GNRH1, SPMAP2, KCNK10, FSTL3, PDCL, GALM, GLYCTK, TRAK1, FKTN, KRT33A,
MEX3A, UTP23, TAC3, GNA11, CEP72, TNS3, PIP5KL1, SLC25A3, ACTBL2, ZNF66, GGTLC2, HBQ1, SLURP2, KLK10, RBM28, PSPC1, GPR37L1, IFIT1, MAVS, MYOC, TRMT44, PLS3, ACMSD, SSB, SLCO1B3,
RHBDD3, EWSR1, APLP2, GPKOW, LGALS4, M6PR, ATP5PB, NOL10, STARD9, OR2H2, CMPK2, ETV3L, GPR137B, RBP3, NTPCR, ARFRP1, UNC50, OXR1, AKR1A1, CCDC124, SNTA1, PTPN2, TRIM33, VSIG2, PLIN2,
SYBU, WFDC9, TNFRSF1A, SETSIP, DHDH, PSENEN, NGFR, LTBR, LELP1, SMIM9, PCBP4, PPIL2, MLANA, ANKRD61, DNAI1, UPF3A, DNAJB6, RIPPLY1, CDV3, TMEM8B, ZNG1E, PKD2L2, DUSP13B, CLEC17A, TMEM92,
ZNF823, ARSD, MLKL, DAPL1, ICAM2, PLCD1, MEOX2, SLFN11, EPB41, SHFL, ZNF649, RARA, NBPF8, ZNF354B, ACACB, PGAP1, ABLIM3, PDZD2, PISD, AEN, RAD51, PCDHGA10, KRTAP9-7, NDST3, MRPL40,
FDCSP, ITIH2, CCDC18, RNASE12, ACSM1, CES1, GPRC5D, ZFP92, SFSWAP, DNAJC6, NPIPA5, OR10T2, SFXN1, CCDC71, GARRE1, OR2T5, SNTG2, FBXW2, POC1B-GALNT4, KRTAP5-2, SPACDR, KLHL24, UHMK1, CHL1, TRNP1,
OR10Q1, AIFM2, SAXO3, REDIC1, MPP7, OR2Z1, SH3BP5L, PRSS38, CD8B, EXOC7, POLR2F, TNS4, ADGRG7, UGGT2, CCM2, REC8, NPC2, ISCA2, BCAP31, GIMAP8, CTRB1, GABRE, GOPC, GPR15, TPM2,
SNCAIP, MPHOSPH6, COL6A3, PRKD1, H2BW1, RAB37, PICK1, DEFB107B, POPDC3, SMIM35, OR2D2, ANTKMT, SAXO1, ZC2HC1B, ZCCHC8, COL2A1, HOMER3, MAP3K13, NPRL2, RYR1, SLC16A14, DCANP1, LHX1, RALGDS, PEX6,
DCK, RAB27B, RAB43, OR1G1, NSMF, SPICE1, RAB7A, TWNK, MMP24OS, IL17F, KCTD6, DUXA, PLEKHG4B, FOXE1, HPGD, ARRB2, OR6K3, OSCAR, NDUFA3, PCDHA4, CEMIP, KLHL4, LMX1A, JAZF1, LRRC45,
FAM184B, UCK1, THRA, P2RY4, EDC4, DNAJC1, HSF1, MARK2, MEFV, PTGDS, FZR1, USP25, HELQ, MRPS18C, PLIN3, EFTUD2, RPS19, SRSF9, RMDN1, MTIF3, MIIP, H2BC3, NCALD, CXCR3, ZNF418,
SLC26A11, VPS72, LOC102724428, PROB1, LNX1, MCM6, SERPINA1, ACTMAP, HASPIN, EIF2D, SPMAP1, ST6GAL1, TMEM254, AGRP, REM1, GIMD1, ZNF621, DSTYK, TNIP2, TNFRSF10C, GP6, BANF2, TSPY10, HNRNPM, MLXIPL,
WDR1, POLR2K, PPP1R11, DDIT4, INTS2, LTBP1, IL17D, PCDH12, NDUFB4, OR11G2, ESRRA, GPR82, PHYHD1, MGAM, LAMP2, SLC60A1, PSMC5, JMY, SMNDC1, MANBAL, SPIN2B, RRM2, SEC31A, B9D2, OR6C6,
TSSK1B, SDR9C7, CTXN1, POLR2I, WDR5, ZNF385D, ITGA8, BAZ2A, DHX36, UTY, TIPE2, TNFAIP8L2-SCNM1, MEST, GNMT, LRRN4, TTLL4, POLA2, FCER1A, RHOJ, HAND1, CHORDC1, TSKS, ACTA1, MPP3, MTFMT,
PSMG1, ACIN1, CCNL1, TRIM56, UBL4B, SLC51B, ABHD12B, CNGB1, FHOD1, GNG13, GIMAP2, TPD52L1, CFAP97D2, SYT17, VCF2, PRKRIP1, AXDND1, SSR4, PSMC3, SYVN1, DNAJC11, NLGN3, IBTK, NT5DC1, PCDHGB2,
SMIM20, FLG2, SLC25A23, GINS4, RNASEH2A, INTS14, STK24, GZF1, PARP1, MEA1, PLEKHB1, NXF2, NR2E1, ZBED4, GPR160, TMPRSS7, LRRD1, RPRD2, CEP76, CEND1, ABRAXAS1, PHETA2, LRRC24, VCPIP1, CARS1,
MAIP1, PRDM13, RDH14, ANXA2, PFKP, LMO1, ABCA7, SLCO4C1, KLF13, APOL4, POMT1, LMCD1, THBS3, H1-1, SKIL, PTGES3L-AARSD1, PTGES3L, LEKR1, UBXN2B, UNC80, AGAP2, P2RX3, CST4, NACA, SRD5A1,
NUP107, NSUN2, USP36, PADI3, CASKIN1, PRSS58, TRIM51G, RBM8A, CXCL1, VCY1B, IL6, NIPSNAP3A, CLIC5, ORC5, KMT5B, OR51T1, IGFBPL1, DDX17, GGPS1, MASTL, RAD51D, SLITRK4, ALPK3, CPXM2, SLC7A10,
G0S2, ZNF180, PERP, PCDHGB1, MFAP1, KCNK7, HIPK4, SLFN13, NCAPG, TSPAN16, MINDY1, BSND, FOXN4, OR10J1, AZGP1, BLID, LPGAT1, VIPAS39, RPTN, NDUFS8, SYCE1L, WNT1, IGSF10, EIF3I, TMEM53,
TFF3, CBFA2T2, SPOUT1, SPANXA2, FIRRM, CTNND2, HMHB1, OR52I1, EEF1AKMT4-ECE2, CALCOCO2, NOX1, MLF2, RPS6KL1, RTKN, PPP1R16B, S100A4, S100A3, FCRL6, UCMA, DAD1, NELL2, MBLAC2, NPAT, TIMMDC1, ATM,
RPS27, RSL24D1, SOS1, MT1H, CLDN1, CLDN16, UBA5, DTWD2, TCEA3, DYNLT4, EVA1C, TBC1D12, PIAS2, CETN3, CISH, MAPKAPK3, DEDD2, KIF5B, FTHL17, FAM236C, DEFB107A, LITAFD, EXOC8, DNALI1, PDAP1,
BUD31, SELENOV, SS18, TEX13A, FCRLB, OMA1, OR4C5, PAPPA2, HSD17B8, GRID1, GRAP2, RAB23, PCP2, ZNF843, TSPAN15, SPAST, ACSL5, FAM181B, FIS1, MTR, MAPKBP1, COL21A1, KLK2, SNRNP27, TNFAIP6,
C1D, AAGAB, PAK4, MUC16, PRAMEF7, SLC25A37, ZNF471, AP1S1, TEAD1, KDF1, GPR61, WDR91, TNFRSF11A, MKNK1, MOB3C, TMEM129, ZNF286A, MVP, SLITRK2, SGPL1, ITFG2, EPC2, SCAMP3, DNAJB2, TMIGD3,
HRH4, SOX10, SLTM, AGO1, FAH, OR13A1, CCDC70, RIOK3, CCN6, P2RY2, CYP3A43, DNAAF19, FOXD4, SEPSECS, SUSD1, TRIM11, DIMT1, KRTAP10-7, ZNF723, KDM5D, ZNF556, IFT46, ENPP7, SMG8, ATP6V0A1,
HERPUD1, CDKL3, ASCL5, ZNF197, LBX2, ZFAND6, GCNT7, FBF1, RTL8C, CD99L2, CLEC10A, ZNF552, OSBPL7, OR51V1, THAP3, NRAS, NFKBIE, SDSL, OR1L1, HGS, SMIM40, ABHD13, UBE2NL, ABCC9, FUOM,
DDO, SAXO2, EFL1, PDCD11, ATP5MK, IFITM3, DCLRE1A, NHLRC2, SLC13A5, DYNLRB2, GPC6, SLC23A1, SLC4A10, RPL10L, ACRBP, GABARAP, NKAPD1, SLC7A9, CAMKK2, MRPL16, DCTN1, PRELID3B, NIPSNAP1, MOGAT1, HOXB9,
MYRIP, CDRT15L2, BFSP1, DSTN, DAGLB, ST6GALNAC4, NAT8, AICDA, ANAPC10, ZNF211, PNPO, RNASE1, GTPBP4, RNF125, CEP15, IPCEF1, SYCE2, MST1R, IL10RA, LMOD2, RBM3, TMEM184B, NT5C3B, CMTM6, NXNL1,
HNF1A, BABAM2, ELOVL6, GABRQ, NDP, ZNF467, KCTD11, HOXA9, GDNF, TPD52L2, CTSH, PARVB, PIGR, PRMT6, CXCL3, PSMB7, B4GALT2, LURAP1L, TLCD3B, TTC33, ATRN, SORT1, H2AB1, H2AB2, FAM90A26,
LY6G6F, DNAJB1, MARCHF1, ZNF33A, MT1E, SMIM18, CYLC2, FFAR3, SLC9D1, SESN2, SOWAHA, MARK4, KYAT1, PEAR1, WDR11, PRSS8, ARHGEF7, CHRAC1, IL18BP, SF3A3, STX12, FREY1, REG3G, MYCT1, DNAJC8,
SUCO, TMEM121, SNX20, SCMH1, PHF6, CNTRL, PCDHGC5, MS4A4A, PARD3B, CYP2S1, NRDE2, WDR86, GARIN3, EIF3B, FZD7, DUSP19, SEMA6A, STAU2, HLA-DMA, PTPRJ, TBC1D24, DNAJB4, CRYGA, BOLA1, H2AC21,
TEX10, INHBA, GPN2, SLC48A1, GAB3, CANX, CLEC3B, PPP3CA, S100A9, SMIM38, ATG3, ZBTB8B, ELFN2, SFXN4, B3GNT4, LIPI, TMA7, OPTC, NQO1, GUSB, TAGLN3, GLOD5, TCEAL8, SLC35G2, CCDC87,
CCS, PON2, HCN2, ZBTB8A, ANKRD36B, ZNF813, GPR149, PRSS57, CECR2, ANKRD29, RGL4, SMIM46, OR13G1, ELP6, PCED1B, H2BC4, VIPR2, ARSI, RAB3GAP2, LYPD8, CXCL16, MPV17, CEP95, SCAF11, FXYD6-FXYD2,
LCE1E, TRIM13, CPT1B, AADAT, PFAS, FANCL, GNA14, VGLL4, SYN1, TTC7B, ENDOV, CLEC1B, PLA2G4C, SHMT1, TDO2, CTDSPL, TMEM69, GPBP1L1, LRRC61, COMT, SNW1, BCR, KRT73, SH2B2, EED,
OR2T11, IQCE, SLC19A3, RNF2, ZNF207, TUBA4A, CHRNB1, ZNF350, PLA2G6, OR6B1, NUTM2G, AP3M2, ZIC1, DSCAM, LRRC37A3, MATR3, LEFTY2, SLC6A16, ARL8A, IL23R, KRTCAP3, FOXN3, PLVAP, CLEC4M, DDC,
PTPRE, TEX35, HEATR6, PDE6G, KLHL11, TMEM145, RASGEF1B, IMPA1, PNKD, KHDRBS3, DLL4, AVEN, TMPPE, GLB1, SRFBP1, G6PC2, NACC1, P2RY14, DNPEP, OSBPL5, NUDT22, RPUSD1, SLC4A11, CFH, KRTAP2-3,
MLXIP, DAAM2-AS1, LSMEM2, KIR3DL1, GGTLC1, CT47A7, CT47B1, VEGFD, VSIG10L, HARS1, MYL7, DOCK8, FBLL1, PACSIN2, PSG8, DNAAF10, KMT5C, CD4, ADAMTS16, ACD, KIAA0513, CD302, ACOT6, NDRG4, AFAP1L1,
DMAC2, LRRC20, SLC9B1, PNPLA1, KRTAP5-1, CDK5RAP3, EIF3A, BLOC1S2, OXSM, KCNH8, LOC102724560, NXT1, SH3BP5, DUOX1, POLD2, FICD, OR1D2, TBCA, COTL1, MECR, RAD54L, SLC24A5, PTCH2, COA4, NR2C2AP,
TRPM6, LRIG1, ZSWIM9, AURKA, CSTF1, MPV17L, MYCBP, MYBPC3, CABP4, UGT2B28, ZNF226, ASAH2B, KRTAP2-2, OFD1, RPGRIP1L, MIA, ZNF121, OR52A5, MCF2L, MED9, PCARE, NEURL3, NODAL, ADIPOQ, CCDC8,
TBCB, CEACAM1, ERVV-1, NEFM, PALLD, GYG1, CLHC1, TRIM49C, NT5DC2, USP43, ATXN7L2, GRIPAP1, CNKSR1, MYH11, SRRM4, SNRPD2, UBE2G1, LGALS1, PEX10, SLA2, RHBG, SERINC4, WDR54, NCBP3, ADGRL2,
GUCA1B, GALC, ASTL, MAP6D1, RPS11, ALDH7A1, UGT2A1, RPL5, PNPLA2, ASAP3, DIPK2B, PBLD, FAM162A, PPP1R3D, PRR13, COL10A1, MTG1, LBHD1, PUM1, TMEM35B, DHX30, HLA-C, XPC, ARMCX6, CHIA,
CEP152, OLFML3, MAGOHB, XPNPEP1, GPRIN2, ITGB8, MT1B, CYP4Z1, ZNF506, TMPRSS11A, PTPRQ, SSTR1, DCP2, SGSM3, CAPRIN2, LSM3, OGFOD1, TGFBR2, CREB3L3, TP53BP1, HSPA5, HS6ST2, CYB5D2, MT1G, MTCL3,
OSGEPL1, LYSMD3, ADGRV1, B3GALT2, TBX20, KIAA1217, PLCG2, SYF2, ITPA, OR5C1, SCML2, PLA2G4F, FBXW10, CARD14, CCDC92, ZNF302, AP2B1, CDO1, PLOD2, CST5, MOG, CCHCR1, ITGAX, APOL3, SCAMP2,
GSDMC, PYCARD, SCAF1, RRAS, ZNF26, ENDOG, MAD2L1, NXF1, PIM2, PRKAB1, POLR2J3, APOA5, RPL32, GALR2, NAPEPLD, PIKFYVE, PGPEP1, PCGF6, H2AJ, PPP2R5A, XPOT, LRP5, BICD2, OR2AJ1, MED10,
SH3RF3, SPRR3, TMEM140, RNF19B, GLMN, SCGB1D1, IFIT5, ADAMTS13, TMEM102, SPOCK1, WDR36, PMEPA1, OR6K6, MSMB, HSD11B1L, NTRK1, CFAP58, TCP11, MC1R, MYLK2, PDE1B, SERPINB12, RTL3, SPATA17, DCTN4,
QRFPR, MFAP5, SLC22A23, KRTAP20-4, SCN4A, NPAP1, LAMTOR1, BIN2, CBFA2T3, SPNS2, ZNF490, DDIT4L, CLSTN2, RUNX2, SPINT4, PEPD, CHD1L, FMO5, INTS7, DTL, ATP5F1E, SKAP1, ZCCHC9, ZNF446, KLHL31,
BBC3, ARF6, AIMP1, LRRC37A2, EIF3L, FAM186B, TMEM109, FCGR1A, RTP2, TRPC4, UBE2A, RGS2, ZFP36L2, PRPF6, ATP6V0D1, CRTAP, DHDDS, AKAP7, CHCHD2, OR6N2, PUSL1, TBC1D3G, DUT-AS1, OR2M5, SYNE1,
SPIRE2, CDK19, ICA1L, GPR26, RHBDF2, CPAP, PCSK6, TSSK4, CT45A7, SIX3, KIFC1, TMEM161A, GAPVD1, ORM2, LMTK2, HSP90AB1, ITM2B, BANK1, MAL2, OR1B1, RALA, IL17RA, CCNB1IP1, CIROP, UBE2U,
SH2D3C, DEFB124, EPRS1, PEX19, NYX, MSANTD1, PTPN1, SLC9B2, MTMR9, CASS4, SCNN1B, BRS3, SPRR2B, RNF111, VN1R2, OPN3, GLS2, ZIM3, SGPP1, FAM186A, LASP1, FAM227A, ST3GAL3, APOBEC3A_B, CALHM1,
TAF13, ARHGAP11B, TEKT1, HSD3B2, CA5B, MED4, ERICH6B, SERPINA12, KIF1C-AS1, TAF8, CCND3, DEFB4A, CD300LG, PSMD5, NAA11, TXNDC11, DNAJB13, ENG, GGCT, RARB, VPS13A, SCNN1G, TAS2R4, TRAP1, WDTC1,
POLR3GL, ANKRD34A, TMEM31, CYTH2, NEUROD4, TBC1D10C, PNMA8B, MESP2, CD47, OR4K17, COQ9, CIAPIN1, JAK3, SEC14L1, NFIL3, ANKRD18B, RNF157, SPAG17, AMBRA1, TRIM61, OR2B2, AIFM3, NPAS4, ACSS1, ITGA1,
PELO, UGT1A3, SEC22A, JUP, OR5AK2, ZFP82, KLHL25, CEP164, SMARCA2, ABCC2, FAM20B, ZNF585A, ATN1, ISCU, PYROXD2, OCEL1, NABP2, NGRN, GFAP, DLGAP4, HDAC3, RELL2, TMEM116, PKN1, SPINK6,
BEND5, ZNF414, NEK8, MAJIN, RAB18, LIPM, CPSF7, SDHAF2, SNRPF, MYEOV, ZFYVE1, PRSS27, BANP, YEATS2, ACADL, GLI4, BARHL2, CAPZA2, VSTM1, SGMS2, ATP6V1H, SLCO2A1, VSTM5, FGD4, NEK2,
FLNA, PLEKHG4, TAFA3, FSD1, MPLKIP, RNPEP, DEFB105B, PLAU, PHLDA1, CABP1, ADM, KLHDC2, KNDC1, SPNS1, CPAMD8, ANXA5, SERPINF1, CCDC32, LGALS8, TRPV5, CEP85L, ZFP91, LPXN, RBM15, OR5H1,
SGK3, OR2A7, ALOX5AP, KLHL3, OR5H15, PAG1, CAVIN1, MAP3K11, MICALL1, DBX1, OBP2B, PRAMEF1, AOPEP, PTCH1, CATSPERT, HSPB8, POMGNT1, COG8, PACS2, MAGEE2, AACS, CYSLTR2, SULF1, VTI1A, ZDHHC6,
SNAP23, ZNF106, TBC1D21, TAFA4, TPRG1L, PEX13, HDAC1, THOC5, CEP250, GDF5, DEFB118, IGFBP3, PPP1R9B, SRBD1, HIRA, PCDHA10, LDHD, FAM240B, THOC3, SPDYE8, IFNA16, C1R, KDR, DNAJC9, FXYD4,
NPAS1, NUBPL, CLDN23, NOXRED1, BLOC1S4, IGFBP7, SNF8, SRP54, DEXI, PRH1, TAS2R14, CEPT1, EIF3H, CSRP1, ZNF90, FASTKD1, GNAT1, EBLN2, NWD2, DIXDC1, DNAJC17, MT1HL1, DNAH5, NRIP2, DMTF1,
DNM2, MYOCD, NBPF19, PLEKHO2, SLC12A4, NCKAP5L, FAM81B, PIGH, EIF2AK4, RAB3IL1, MYD88, TRIM4, CXCL2, CLN5, PIERCE1, HSD17B3, ZNF844, VWA3A, FAM177A1, MMP10, VCAN, STX19, DDX5, TBCCD1, CCR3,
GSTM1, GSTM5, OR1J2, ADAMTS20, CNTNAP4, SRSF11, LRRC40, NCR3, SHOX, RBM15B, SLC39A6, IQCC, HAL, ENPP2, NUDCD1, ENY2, BLOC1S5, SMG9, COL5A2, ST20-MTHFS, TLCD4, FRMD7, ERLEC1, CRLF2, SPATA2,
TBC1D8B, ZDHHC5, DCUN1D4, PPA1, HSPA1L, PPP3CC, PRR5L, TMEM86A, BFSP2, SCN2A, ZFHX3, PARP16, SLC39A2, AKNA, WASHC4, LAMA4, ZFYVE16, CAPN13, IQCF6, PBX3, NGEF, BCL9L, SLC26A6, KLHDC7A, F12,
TRNT1, IL5RA, GABBR2, IP6K2, PALM3, DRAM2, SH3TC2, OPN4, TMEM11, ABHD14B, AGPAT1, RNF5, SLC38A3, NPR2, ST8SIA1, STRC, PYGM, ANKRD20A1, PDLIM4, MS4A4E, IGF1R, ZNF727, NPY2R, IARS2, CLEC19A,
TEX30, MRM1, SOX13, IFT56, ATXN3L, GFY, PTH2, TAFA1, LARP1, TCEAL4, GPR31, ALDH1A1, ERG, ASCC2, IWS1, EIF2A, BCL2L13, FREM2, DUS2, UGT2B10, SCARB2, KLB, RTF1, NSMCE1, MADCAM1,
WAS, ABCC1, MRPS9, OR52L1, ATP6AP2, CATSPERE, ZNF791, ITGA7, TTC32, SLU7, PTTG1, PKHD1L1, ARF1, RHOC, WDR45, FAM216A, PPP1R13L, POLR1G, RNF40, TTC24, SANBR, HS1BP3, OR11L1, A2ML1, VSTM2A,
PHLDB3, RIMOC1, NIPSNAP3B, FBXL18, MAP3K5, DNAAF11, MYOM3, TMEM17, PIK3C2G, RAB8B, KCNU1, TMEM134, MRPL53, LYG2, PPID, AP1M2, CCER2, SPATA6, GNPTAB, SLC22A11, CA4, PDE6D, IMPDH1, ADAM23, REELD1,
RING1, MED24, BRAF, SPC25, ADO, MTRFR, DRP2, SERP2, ZBTB1, ORAI1, IDH3B, MSH4, CLCA4, URB2, SRSF5, TXNIP, ICE1, CTIF, DUS1L, SMARCD2, ALKBH1, SLIRP, SEPTIN8, VAX2, UBE2D4,
URGCP, SLC35F5, SULT1C3, GAS2L3, IRF2-DT, GMEB1, SPHK2, RPL18, UGT2B4, DNASE1L1, KLK12, CHIT1, RPS6KB1, TUBD1, OXT, GIPR, NPIPB9, APLNR, ZNF354A, LDHA, UGT2A3, S100A7A, LENEP, RAD17, NLRP5,
ZNF227, PRMT2, LHX5, STOML1, PML, AKAP4, CTRB2, ALDH1A2, YIPF2, TIMM29, GNRH2, FMN1, PIWIL1, IGFBP2, FBXO15, ATP6V1C1, KNG1, NUDT12, SDHA, CCDC127, MS4A3, ZXDC, OR52P1, YBX2, ZNF91,
PIP4K2C, SLC35G3, TLE4, IGBP1, NPC1L1, SHISA9, IDO1, C1GALT1, EIF3E, EMC2, MAGEH1, ZBTB38, TAF7, CTAGE1, AKT1S1, DEFB121, SAP30, OR8B2, OR8B3, MAGEA4, JUND, ALG6, CXXC1, MTPAP, KDELR3,
COASY, AMER3, LZTS2, PPM1A, TMIGD1, PPP1CC, S1PR5, HYOU1, ABHD14A-ACY1, COPS7B, SEM1, GPR84, LHFPL1, VTN, EEPD1, HIVEP2, TMED5, DDHD2, TMEM192, GNE, PIK3R4, RABEP1, PAGE1, INTS15, PLET1

Link: https://ncbi.nlm.nih.gov/gene/8856
